GO term: indole-3-glycerol-phosphate synthase activity
Species: Aspergillus nidulans FGSC A4
Database: Gene Ontology annotations
Description: Catalysis of the reaction: 1-(2-carboxyphenylamino)-1-deoxy-D-ribulose 5-phosphate = 1-(indol-3-yl)glycerol 3-phosphate + CO2 + H2O.
Identifier: GO:0004425
Parent terms: is a carboxy-lyase activity
Aspect: molecular function
Evidence codes: IEA electronic annotation

Genes annotated directly (1):
- trpC (bifunctional anthranilate synthase/indole-3-glycerol-phosphate synthase): enables, IEA
